# ZNF112 (zinc finger protein 112)

Organism: Homo sapiens
Source: ChEA3 tissue library, heart
Content: genes co-expressed with the factor in samples of this tissue

Co-expressed genes (300):
ZNF350, ZNF596, TMEM218, DHRS2, QTRT2, ZNF239, RBP5, RGSL1, OPRK1, SLC35D4, NWD1, HTN1, FAM227B, CHRNB2, ADAMTS17, SEC14L4, RP4-673D20.3, TRPV3, SLC7A4, SLC14A2, PACC1, TRPM8, BANK1, SPATA33, FAM186B,
RPSAP52, RTN4RL2, MIA2, FOXD1, ELMOD1, RGL4, RP11-578F21.4, WNT4, C7orf25, GP1BA, ZNF177, RP11-482L11.1, FKBP1C, ESPNL, GLRA4, TESK2, MARK2P17, RP11-713H12.2, AC018442.1, AMER2, COL6A5, HSPA8P5, CYP27C1, WDR87, SH2D4B,
RP11-209D20.2, KRT8P42, GOLM2P1, DRC1, RP11-146F11.3, OR2T3, RP11-359P18.7, OR5M7P, FEN1P1, SNX20, BSN, GPR88, KRT8P37, KRT83, AC009120.8, KRT8P13, MCHR1, LBX2, MUCL1, KRT8P50, OR10G9, FAM170A, VN1R64P, OR2T34, HDGFL1,
SLC25A1P1, KRT8P34, NMUR2, GPR32, DBX1, RP11-510M2.4, CYP4F22, SYCN, KRT8P21, RPL23AP75, CALHM4, DPY19L2P3, PABPC5, SLC13A3, HOXA11, STPG1, NECTIN3, SLC6A20, RP11-334L9.1, SORCS2, ADAMTS7P3, OSM, NCR3LG1, APBA1, SLAMF6,
SLC35E2A, TTLL11, GLB1L3, TAGAP, ZNF584, FPR2, ABHD1, SLC10A6, THSD1, TLCD3B, NFKBID, CTNNA2, TTLL10, DNALI1, F2, CCHCR1, APLF, RPH3AL, RSKR, PTPN6, GMEB2, PPP1R1B, EVC2, WDFY4, FIGNL2,
CEP128, MED19, SLC25A38, CYP4F29P, HOMER2, SYK, SPAG16, PTPRN2, STK31, KBTBD6, LEO1, CUX2, OLA1P3, MLLT3, SLC11A2, KXD1, MC1R, LRRC8C, NIF3L1, LRAT, H4C1, EPHB6, KLHL29, ALOX5AP, GRID2,
NACAD, TMEM200C, CDR2, MAPK13, AGPAT3, IDH3B, MRPS5, SLC25A25, CFI, TRAPPC4, BIN2, SALL4P5, CPT1C, CC2D2A, STX11, CHST14, PRKCD, HERC2P9, MYBL1, PANK2, UVRAG, WDR72, ZMIZ2, KRT8P46, AFTPH,
ERCC6, SNW1, CLEC16A, CRLF3, RIC3, ZNF513, SAMD9, SNX14, CCDC82, EDC4, PLPP2, DIP2A, INTS7, RSAD2, RNF19B, OSBP2, PRDM5, SLC9A6, ZNF414, IFIT2, CYP17A1, ADGRA3, RIOX2, AC087499.5, FKBP1A,
PKD1P6, WRNIP1, NANOG, CACTIN, RPGR, CARD14, KIF3C, GTPBP1, MOB2, ZNF639, NUP54, B4GALNT2, TRAF4, ALG1L1P, NFATC1, TARBP2, ELFN1, CSK, KAT7, RASSF2, FAR2P1, GTF2E2, RAB3D, EEF1E1, STAMBP,
IKZF3, STAG3L2, ROCK1P1, GABBR2, NPTXR, MTF1, WFDC1, PXK, PCGF1, TBCK, KATNBL1, DAPK3, ADGRF1, PLCB2, ZBTB46, RGS2, RASEF, NUP42, KEAP1, DGKA, MR1, KDM4A, LGI4, RP11-5P22.1, HCLS1,
PPIAP25, STAB2, SCRN3, SCNM1, TRIM22, FHOD1, C15orf61, MEN1, SMAD7, MGST1, WRAP53, MYD88, NAB2, GCOM1, RAG2, ARSJ, TRIM47, SLC6A9, C5AR1, SCARA3, CYP3A5, TAP2, CAPN10, MARF1, SEMA7A,
GOLGA6L4, DYNC2I1, XAF1, REXO1L6P, RUBCN, ACSM2A, ACSM2B, LAMC2, FBXO30, LRRC37A2, ADH1A, SLC9A8, PRSS3, ZDHHC18, FEN1, TTC6, FAM184A, AGBL4, DTNA, VTA1, RP11-505K9.4, FAIM2, ELP1, ZNF671, SRGAP2B
